CEBPG (CCAAT enhancer binding protein gamma)
Homo sapiens, ChEA3 tissue library, cervix

Content: genes co-expressed with the factor in samples of this tissue

Co-expressed genes (300):
XPOT, POLR1B, CDC7, PDIK1L, AUNIP, RFC4, DCLRE1A, TCEA1, ZNF239, TOM1L1, NAE1, KLHL23, GTF2H2C_2, SRPK1, RINT1, SINHCAF, LARS1, DUS4L, IARS1, PPAT, PRIM1, VMA21, TMPO, PDS5A, DHX15,
ORC5, DIMT1, UTP18, GART, SLC35G1, ZNF770, RMP64, CCDC43, MTFR1, TXNRD3, ZNF749, GRPEL2, KLHL11, IPO5, POLR2D, NFXL1, DDX21, UBA5, TSR1, HLTF, CRLS1, PMS2, DNM1L, WDR43, NOL11,
GTF3C3, GCFC2, NCBP1, POGK, PDCD2, INTS14, CENPH, CENPU, NUP107, ZFAND1, TMX2P1, WAPL, MTHFD2, MTERF3, XPO4, MCMBP, MBLAC2, COX11, ELP1, NUDT21, PUS7, GRSF1, LRPPRC, ZWILCH, ZBTB33,
CDCA7, CACUL1, WDSUB1, RFC3, MAK16, GMPS, NUP43, PLK4, PPP1CC, ZNF311, TOMM70, SUPV3L1, SRSF1, PRELID3B, RHOT1, NOC3L, RP11-728K20.1, CTC-422A18.2, RFXAP, PRPSAP2, ZBED8, FIGNL1, NADK2, MIS12, MFN1,
STARD7, MTNAP1, EPB41L4B, WDR75, ZXDA, MTX3, LRRC1, UTP15, TASOR2, POLE2, SLC25A15, RP11-114F3.5, MSH6, KIF15, PSAT1, DNA2, HMGN1, HEATR1, ZNF887P, TIMCC, PREPL, XPO1, UBA2, TCFL5, GUF1,
AP3M2, NUP205, BAG5, CTD-3199J23.6, KIF23, AGTPBP1, NANP, SLC10A5, RP11-210N13.1, EXO1, GFPT1, GTF3C4, TADA1, ZGRF1, RABEP1, DSN1, ZNF146, GEMIN5, RFC5, FAM199X, TIGD2, OPA1, ASNS, USP1, DSCC1,
XPO5, SSX2IP, INHBE, ZXDB, GNL3, POLR2B, THAP12, TRIT1, ZSCAN29, FEM1B, TSEN15, NAA35, CHUK, MRPS27, PGBD1, NUP153, HSPA9, CAND1, RAD54B, NUP133, AFG3L2, NEU3, UMPS, CNOT11, RPRD1A,
RGPD3, RLIM, NSMCE4A, SLC25A32, METTL4, ACSBG2, C1QL3, SMIM13, USP28, RNF41, MKS1, CHML, CMTM4, HMG20A, WDCP, OTUD6B, ZFP91, ZNF398, INHBC, PCGF6, ZNF507, TRUB1, URI1, SARS1, DDX20,
SENP6, TAF5, NEMP1, WDR36, ZBTB14, CHRNA9, WDR3, PTCD3, TRMT13, MFSD8, CSE1L, SFXN4, MTAP, FBXW2, KPNA1, KLHL12, COX15, BRCA1, CDC16, TRIB3, COG2, ECPAS, GPAM, DDIAS, NCAPG,
VKORC1L1, CNOT7, NUDCD2, RBBP4, OSBP, ABCB10, PPP4R3B, POFUT3, ECT2, RP11-536L3.4, RP13-15M17.1, CCP110, USP25, WDR35, BLOC1S5-TXNDC5, GPSM2, NIPA1, ZFP62, FAM185BP, MLH3, PMPCB, CEP57, NUP88, DNAJC9, QRSL1,
RAD51, EXOSC9, AC125232.1, SENP1, VPS45, GFM1, FAM185A, PRMT3, TGIF2, AAGAB, U2SURP, RP11-564D11.3, CHEK1, NUP58, TGDS, HAUS6, G3BP1, SMAD5, GARS1, TARS1, SLC18B1, TBL1XR1, PRKCI, GOT1, SERP1,
DENND11, RMND5A, SMN2, TOP2A, EIF2S3, ENSAP2, MCM10, FANCI, RAVER2, ASB14, POT1, ZC3H11A, FARSB, WDR76, MKRN2OS, RBL1, RARS1, CEP120, RYK, SLC35F2, ZMYM1, HEATR6, SMARCAD1, DCAF17, HNRNPH1
